Organism: Rattus norvegicus
Source: Reactome, Enrichment Map gene sets
Note: members projected from human orthologs

Genes (5):
Amn Apoa1 Cubn Hdlbp Scarb1

Pathway: HDL clearance
Identifier: 10185211
